Organism: Homo sapiens
Source: Enrichr library DisGeNET
Set type: genes associated with a disease
Resource: https://www.disgenet.org

Genes (28):
ATG16L1, CCL25, CCR2, CCR7, CCR9, CSF2, CXCL10, DUOX2, FABP2, GH1, GPX1, GPX2, IGF1, IL10, IL13, IL15, IL17A, IL5, ITGAM, ITGB7, NOD2, SLC10A2, SLC15A1, TLR2, TLR4,
TMEM201, TNF, VPS52

Gene set: Ileitis
